pezo-1
Caenorhabditis elegans, WormEnrichr library GO Biological Process 2018

Set type: genes annotated to a Gene Ontology biological process

Genes (18):
- lgc-17 (Neurotransmitter-gated ion-channel ligand-binding domain-containing protein)
- acr-8 (AcetylCholine Receptor)
- acr-6 (AcetylCholine Receptor)
- acr-7 (Acetylcholine receptor subunit alpha-type acr-7)
- nac-2 (Sodium-dependent high-affinity dicarboxylate transporter 2)
- deg-3 (Acetylcholine receptor subunit alpha-type deg-3)
- acr-9 (AcetylCholine Receptor)
- acr-2 (Acetylcholine receptor subunit beta-type acr-2)
- unc-29 (Acetylcholine receptor subunit beta-type unc-29)
- lgc-18 (Neurotransmitter-gated ion-channel ligand-binding domain-containing protein)
- nac-3 (Sodium-dependent high-affinity dicarboxylate transporter 3)
- nac-1 (Sodium-dependent low-affinity dicarboxylate transporter 1)
- lgc-16 (Neurotransmitter-gated ion-channel ligand-binding domain-containing protein)
- des-2 (Acetylcholine receptor DES-2-like protein;Acetylcholine receptor subunit alpha-type des-2)
- tmc-1 (Transmembrane channel-like protein 1)
- acr-3 (Acetylcholine receptor subunit beta-type acr-3)
- acr-5 (Acetylcholine receptor subunit alpha-type acr-5)
- lgc-15 (Neurotransmitter-gated ion-channel ligand-binding domain-containing protein)
